Organism: Schizosaccharomyces pombe
Source: PomBase single-locus phenotype annotations

Genes whose perturbation gives this phenotype (1):
- mae1 (plasma membrane malate/succinate:proton symporter Mae1): mae1delta (deletion, Substance quantification) PMID:8750236

Phenotype: decreased malonic acid import
A cellular process phenotype observed in the vegetative growth phase of the life cycle in which the import of malonic acid into the cell occurs to a lower extent than normal.
Identifier: FYPO:0001718
Synonyms: decreased malonic acid import across plasma membrane; decreased malonic acid import during vegetative growth; decreased malonic acid import into cell; decreased malonic acid uptake; reduced malonic acid import
Parent terms: is a abnormal malonic acid import
